Organism: Homo sapiens
Source: Harmonizome dataset TISSUES Text-mining Tissue Protein Expression Evidence Scores
Set type: tissue
Association: protein-tissue associations from automated text-mining of biomedical literature
Measurement: association by text-mining

Genes (441):
CD63, FCER1A, TPT1, GNRH1, IL3, PDC, C5AR1, CCR3, PTGDR2, CLC, SYK, GNRHR, PDCL, CSF2, TSLP, FCER2, KISS1R, IL4, VIT, SST, IL5, PTGDS, LYN, GCG, RNASE3,
INS, CCL13, FSHB, POMC, CD4, PRL, KISS1, FCER1G, CMA1, CCL24, HDC, CCL11, ALB, ENPP3, SIGLEC8, FCGR2B, RENBP, CCL2, CCL8, EPX, CCL3, PAX4, CD34, ITGAM, CD33,
CCL26, CD79A, INPP5D, CCL7, LHX3, PRG3, CD40LG, PPY, IL33, PFN4, LOXL1, KITLG, CCR2, PFN2, PFN1, HRH1, ALPP, ALPG, ALPL, IGF1, STAT6, FSHR, GATA2, IL33R, GUSB,
CPA3, IL13, CCR1, PROKR2, IL18R1, CXCL8, CSF2RA, IAPP, TRH, LINC01565, IL3RA, CD19, NR5A1, LAT, LHB, NPS, RNASE2, CPA4, CCL22, EGR1, PITX1, CD164, ITGA4, PCLAF, SCP2,
CCZ1, CCZ1B, INPPL1, CD244, GATAD2A, FOXL2, MPO, ANOS1, ADCYAP1, CD200R1, PTPN13, LILRA2, TAC1, IGHV3-9, CD40, MS4A2, NPY, SMAD2, NEUROG3, TAC3, TNF, BTK, FLNC, NTRK1, EPS15L1,
ACP3, CD9, IL1B, FCGR1A, LEP, PECR, IL5RA, PROK2, CBL, ICAM1, GMPS, PM20D1, LAT2, GOT1, CRLF2, IL18, QRFPR, SYNE2, VCAM1, HRH2, NPFFR1, FST, CD38, SCG2, IGHE,
GATA3, CCR5, IL2, NGF, CD300A, ACVR1B, CD22, GOT2, TSHB, FCF1, CCL17, PF4, SRC, LTC4S, JUN, CYSLTR2, SIGLEC14, TPSAB1, PTPN11, F12, PTGDR, GHRH, PPBP, NAALAD2, NKX2-2,
NAB1, LHCGR, IL6, CD48, CR1, FGFR1, ALG10, STXBP6, CCR8, IGSF1, TGFB1, KCNG2, CD84, SIGLEC6, PLA2G1B, PLA2G4A, GSDMC, HRH4, BCR, ELP5, SOS2, FTL, VPS36, DMXL2, FTH1,
OXER1, GHRL, CRP, NPRL3, STAR, FCGR2A, PLCG1, FUT4, IL2RA, CD69, COL17A1, KLRG1, PTPN9, SPN, RHCG, IL17F, ANGPT4, IFNA1, CXCR1, GRB2, ESR1, ALOX5, TLR4, GH1, IL1A,
HMX1, RAX2, FOS, FPR1, RPRM, LY6E, IL17RB, ASCL3, SELE, NELFCD, RAB3D, CHD7, PTPN4, RTF1, JAK2, CCL5, RNASEH2A, SHBG, RAD52, FPR3, TSPO, LGALS3, ITGA2, KNG1, DOK1,
KCNB2, ISYNA1, LYZ, HSD3B1, TSSK4, NR0B1, TACR3, ADCY2, NEUROD1, ISL1, GPHRB, MYO18A, CD7, PTPN12, MICU1, CDK20, CALM3, AR, PALD1, GGT1, CALM2, CALM1, SGTA, CHGB, F2,
CXCL10, GPHRA, FOXD2, CSN1S1, CD80, SELL, PGF, ACVR1C, FPR2, CGB7, GSTA1, DUX4L4, DUX4L9, ITGAL, CGB5, BST1, CXCR2, CST8, IL10, PDE4A, MOSPD3, BRINP3, PTF1A, AKT1, SLC47A2,
CGB3, CGB8, GSTA2, CTR9, LILRA4, TAT, HP, SMAD4, VPS25, OMA1, TBX19, ACVR2A, HPR, NUAK2, FKBP2, PTPRD, CRH, RAD54L, IL25, SLC2A2, IL4R, MED10, HNMT, SPI1, COPE,
NCAM1, SELP, SMAD3, PSMG3, PKNOX1, NUCKS1, DNAH8, CD58, PLVAP, MID2, PRRC2A, LTF, LTB4R, MINDY3, NFAT5, RFX2, CHGA, GSTA3, CDY1, GSTA4, NR3C1, PSMD3, CD68, ELAVL2, PROP1,
CXCR3, WDR76, SELPLG, SMAD9, PKN2, CHAF1A, GCGR, MICOS13, CCL18, GNRH2, BIK, C4A, EPN1, FFAR4, SPG7, NRG4, ZMYM2, FN1, FOXP3, SLC22A13, KLKB1, UBASH3B, ITGA2B, PIK3CD, HBS1L,
MAF1, PGR, NUCB2, STARD4, RFX3, CTSG, TLR2, CBARP, FLRT3, CARD17P, RAB3GAP1, MRGPRX2, DLX3, ALLC, RESP18, SEM1, QRFP, PAX6, FGF8, SULT2A1, ARPC2, GLIS3, GOLGA3, DOLK, GPD1,
SLK, OTX1, FOXP2, MIR212, CLN3, ARPC3, PDX1, HS6ST1, TRPC6, INSR, GAST, PYY, SYT3, NPAT, HSD17B6, LEO1, BMP6, NSMF, NR5A2, PMAIP1, LHX5, POLH, ARX, EREG, EGR2,
RGS11, ESR2, DUX4L8, EIF2A, HSD17B1P1, EIF2AK1, OXR1, SSTR5, FMN1, GCK, PEA15, KCNG1, DNPH1, CREB1, IER3, PBX1

Set: basophil
Mammalian granulocyte with large heterochromatic basophilic granules that contain histamine bound to a protein and heparin-like mucopolysaccharide matrix. They are not phagocytic. Very similar to mast cells though it is not clear whether they have common lineage. (BRENDA Tissue and Enzyme Source Ontology, BTO_0000129)
